Organism: Mus musculus
Source: miEAA, GO Annotations indirect mature

microRNAs (32):
mmu-miR-17-5p, mmu-miR-665-3p, mmu-miR-26a-5p, mmu-miR-3089-5p, mmu-miR-741-3p, mmu-miR-149-5p, mmu-miR-133b-3p, mmu-miR-1264-5p, mmu-miR-27b-3p, mmu-miR-9-5p, mmu-miR-758-3p, mmu-miR-146b-5p, mmu-miR-1b-3p, mmu-miR-301b-3p, mmu-let-7b-5p, mmu-miR-122-5p, mmu-miR-30e-5p, mmu-miR-324-3p, mmu-miR-133a-3p, mmu-miR-124-3p, mmu-miR-129-5p, mmu-miR-804, mmu-miR-1195, mmu-miR-7b-5p, mmu-miR-15a-5p,
mmu-miR-24-3p, mmu-miR-1892, mmu-miR-546, mmu-miR-1199-5p, mmu-miR-5135, mmu-miR-19b-3p, mmu-miR-23b-3p

microRNA set: somite rostral/caudal axis specification (GO:0032525)
